# positive regulation of cell-matrix adhesion (GO:0001954)

Organism: Rattus norvegicus
Source: miEAA, GO Annotations indirect mature

microRNAs (1):
rno-miR-129-5p
